cochlea morphogenesis
Rattus norvegicus, Gene Ontology annotations

The process in which the cochlea is generated and organized.

Identifier: GO:0090103
Parent terms: is a embryonic morphogenesis; part of inner ear morphogenesis; part of cochlea development
Aspect: biological process
Evidence codes: IEA electronic annotation; ISO sequence orthology; ISS sequence or structural similarity

Genes annotated directly (10):
- Hoxa1 (homeobox A1): involved in, ISO
- Hpn (hepsin): involved in, ISS; ISO
- LOC100360522 (ribosomal protein P1-like): involved in, IEA
- Nectin3 (nectin cell adhesion molecule 3): involved in, ISO
- Pax2 (paired box 2): acts upstream of or within, ISO | involved in, ISO
- Pou3f4 (POU class 3 homeobox 4): involved in, ISS; ISO
- Rplp1 (ribosomal protein lateral stalk subunit P1): involved in, IEA
- Sox9 (SRY-box transcription factor 9): acts upstream of or within, ISO | involved in, ISS
- Tbx1 (T-box transcription factor 1): acts upstream of or within, ISO | involved in, ISO
- Tifab (TIFA inhibitor): involved in, ISO

Genes annotated directly: acts upstream of or within, ISO (17):
Cthrc1, Dvl1, Dvl2, Dvl3, Eya1, Frzb, Fzd2, Gli2, Grhl3, Ptk7, Rac1, Six1, Tbx18, Tshr, Vangl2, Wnt5a, Zeb1

Genes annotated directly: involved in, IEA; ISO (5):
- Myo3a (myosin IIIA)
- Myo3b (myosin IIIB)
- Nectin1 (nectin cell adhesion molecule 1)
- Neurog1 (neurogenin 1)
- Tbx2 (T-box transcription factor 2)
